Gene list: peptide catabolic process
Species: Homo sapiens
Database: Harmonizome dataset GO Biological Process Annotations
Description: The chemical reactions and pathways resulting in the breakdown of peptides, compounds of 2 or more (but usually less than 100) amino acids where the alpha carboxyl group of one is bound to the alpha amino group of another. (Gene Ontology, GO_0043171)
Link: http://amigo.geneontology.org/amigo/term/GO:0043171
Set type: biological process
Association: gene-biological process associations from curated gene annotations
Measurement: association by literature curation

Genes (13):
- ENPEP (glutamyl aminopeptidase)
- IDE (insulin degrading enzyme)
- TPP1 (tripeptidyl peptidase 1)
- XPNPEP1 (X-prolyl aminopeptidase 1)
- LTA4H (leukotriene A4 hydrolase)
- ACE2 (angiotensin converting enzyme 2)
- CPN1 (carboxypeptidase N subunit 1)
- ACE (angiotensin I converting enzyme)
- ADAMTS13 (ADAM metallopeptidase with thrombospondin type 1 motif 13)
- CTSH (cathepsin H)
- CPQ (carboxypeptidase Q)
- ECE1 (endothelin converting enzyme 1)
- GGT1 (gamma-glutamyltransferase 1)
